Prostaglandin metabolism
Homo sapiens, Human Protein Atlas

Genes (13):
- HPGD (15-hydroxyprostaglandin dehydrogenase)
- HPGDS (hematopoietic prostaglandin D synthase)
- PLA2G4A (phospholipase A2 group IVA)
- PRXL2B (peroxiredoxin like 2B)
- PTGDS (prostaglandin D2 synthase)
- PTGES (prostaglandin E synthase)
- PTGES2 (prostaglandin E synthase 2)
- PTGES3 (prostaglandin E synthase 3)
- PTGIS (prostaglandin I2 synthase)
- PTGR1 (prostaglandin reductase 1)
- PTGS1 (prostaglandin-endoperoxide synthase 1)
- PTGS2 (prostaglandin-endoperoxide synthase 2)
- TBXAS1 (thromboxane A synthase 1)
